Gene list: MP_SHORT_VIBRISSAE
Species: Mus musculus
Database: MSigDB 2026.2.Mm, Mammalian Phenotype Ontology
Description: decreased length of the stiff hairs projecting from the face around the nose of most mammals which act as touch receptors
Exact source: MP:0001282

Members (19):
Acd, Adam17, Barx2, Ctsl, Cux1, Dsg4, Egfr, Foxn1, Gata3, Gtf2ird1, Hr, Lbr, Msx2, Orai1, Pou3f4, Prss8, Sox18, Sp6, Tmprss13
